Relations of Homo sapiens AHI1 in curated interaction databases, through Pathway Commons

AHI1 interacts with ADAM12 (IntAct) [PMID 25825872]; ALDH5A1 (BioGRID) [PMID 33961781]; APEX1 (BioGRID) [PMID 28986522]; BOP1 (BioGRID) [PMID 35821088]; CAD (IntAct/BioGRID) [PMID 26638075]; CC2D2A (IntAct/BioGRID) [PMID 26638075]; CCDC138 (IntAct/BioGRID) [PMID 26638075]; CCT4 (BioGRID) [PMID 35821088]; CEP131 (IntAct/BioGRID) [PMID 26638075]; COL18A1 (IntAct) [PMID 22623184]; DCTN1 (IntAct/BioGRID) [PMID 27173435]; DCTN2 (IntAct/BioGRID) [PMID 27173435]; DDX19B (BioGRID) [PMID 29395067]; DNM2 (IntAct/BioGRID) [PMID 22623184]; DOCK5 (IntAct/BioGRID) [PMID 28514442, 33961781]; DSP (IntAct/BioGRID) [PMID 26638075]; DVL1 (IntAct/BioGRID) [PMID 26638075]; ECD (IntAct/BioGRID) [PMID 26638075]; ELAVL1 (BioGRID) [PMID 19322201]; EXOSC9 (BioGRID) [PMID 35821088]; FAM53B (BioGRID) [PMID 27173435]; HAP1 (IntAct) [PMID 23532844]; HAUS8 (IntAct/BioGRID) [PMID 26638075]; HNRNPA3 (BioGRID) [PMID 35821088]; IQCB1 (IntAct/BioGRID) [PMID 26638075].
AHI1 interacts with KHDRBS1 (BioGRID) [PMID 22745667]; LAD1 (BioGRID) [PMID 33961781]; LRRC49 (IntAct/BioGRID) [PMID 26638075]; LYAR (BioGRID) [PMID 35821088]; MAPK9 (IntAct/BioGRID) [PMID 26638075]; MB21D2 (IntAct/BioGRID) [PMID 26638075]; MED4 (IntAct/BioGRID) [PMID 26638075]; MKRN2 (BioGRID) [PMID 32460013]; MYC (BioGRID) [PMID 35013218]; NHERF2 (IntAct/BioGRID) [PMID 27173435]; NINL (IntAct/BioGRID) [PMID 26485645, 27173435]; NMT1 (IntAct/BioGRID) [PMID 26638075]; NPHP1 (IntAct) [PMID 23532844]; OFD1 (IntAct/BioGRID) [PMID 26638075]; OTUD1 (BioGRID) [PMID 35821088]; PAFAH1B1 (IntAct/BioGRID) [PMID 27173435]; PCM1 (IntAct/BioGRID) [PMID 26638075]; PIBF1 (IntAct/BioGRID) [PMID 27173435]; PPP2CA (IntAct/BioGRID) [PMID 26638075]; PPP2R1A (IntAct/BioGRID) [PMID 26638075]; PPP2R2A (IntAct/BioGRID) [PMID 26638075]; PPP2R2B (IntAct/BioGRID) [PMID 26638075]; PTPRQ (IntAct) [PMID 27173435]; RET (BioGRID) [PMID 26638075]; RRP1 (BioGRID) [PMID 35821088].
AHI1 interacts with RUVBL2 (BioGRID) [PMID 35821088]; SIRT2 (IntAct/BioGRID) [PMID 26638075]; SMYD2 (IntAct) [PMID 17353931]; SPATA7 (IntAct) [PMID 29899041]; SRP72 (IntAct/BioGRID) [PMID 26638075]; SSX2IP (IntAct/BioGRID) [PMID 26638075]; TYK2 (BioGRID) [PMID 35821088]; UNC45A (IntAct/BioGRID) [PMID 26638075]; VHL (BioGRID) [PMID 35205757]; VIRMA (BioGRID) [PMID 29507755]; WRAP73 (IntAct/BioGRID) [PMID 26638075].
AHI1 is in a complex with B9D1 (IntAct) [PMID 14681455, 22179047, 28401750, 32726168]; B9D2 (IntAct) [PMID 14681455, 22179047, 28401750, 32726168]; CC2D2A (IntAct) [PMID 14681455, 22179047, 28401750, 32726168]; HAP1 (CORUM) [PMID 23532844]; MKS1 (IntAct) [PMID 14681455, 22179047, 28401750, 32726168]; NPHP1 (CORUM) [PMID 23532844]; TCTN1 (IntAct) [PMID 14681455, 22179047, 28401750, 32726168]; TCTN2 (IntAct) [PMID 14681455, 22179047, 28401750, 32726168]; TCTN3 (IntAct) [PMID 14681455, 22179047, 28401750, 32726168]; TMEM107 (IntAct) [PMID 14681455, 22179047, 28401750, 32726168]; TMEM17 (IntAct) [PMID 14681455, 22179047, 28401750, 32726168]; TMEM216 (IntAct) [PMID 14681455, 22179047, 28401750, 32726168]; TMEM231 (IntAct) [PMID 14681455, 22179047, 28401750, 32726168]; TMEM237 (IntAct) [PMID 14681455, 22179047, 28401750, 32726168]; TMEM67 (IntAct) [PMID 14681455, 22179047, 28401750, 32726168].